Organism: Xenopus laevis
Source: Alliance of Genome Resources disease annotations
Further genes annotated only to more specific terms: 1463
Evidence codes: IEA electronic annotation

Associated genes (36):
- adipoq.L (adiponectin, C1Q and collagen domain containing L homeolog): marker via orthology, IEA based on ADIPOQ (Hsa)
- adipoq.S (adiponectin, C1Q and collagen domain containing S homeolog): marker via orthology, IEA based on ADIPOQ (Hsa)
- col3a1.L (collagen, type III, alpha 1 (Ehlers-Danlos syndrome type IV, autosomal dominant) L homeolog): implicated via orthology, IEA based on COL3A1 (Hsa)
- col3a1.S (collagen, type III, alpha 1 (Ehlers-Danlos syndrome type IV, autosomal dominant) S homeolog): implicated via orthology, IEA based on COL3A1 (Hsa)
- col4a1.L (collagen, type IV, alpha 1 L homeolog): implicated via orthology, IEA based on COL4A1 (Hsa)
- col4a1.S (collagen, type IV, alpha 1 S homeolog): implicated via orthology, IEA based on COL4A1 (Hsa)
- cpb2.L (carboxypeptidase B2 L homeolog): marker via orthology, IEA based on CPB2 (Hsa)
- cpb2.S (carboxypeptidase B2 S homeolog): marker via orthology, IEA based on CPB2 (Hsa)
- cps1.L (carbamoyl-phosphate synthase 1 L homeolog): implicated via orthology, IEA based on CPS1 (Hsa)
- cps1.S (carbamoyl-phosphate synthase 1 S homeolog): implicated via orthology, IEA based on CPS1 (Hsa)
- edn2.S (endothelin 2 S homeolog): marker via orthology, IEA based on EDN2 (Hsa)
- f12.L (coagulation factor 12 (Hageman factor) L homeolog): implicated via orthology, IEA based on F12 (Hsa)
- f2.L (coagulation factor II, thrombin L homeolog): implicated via orthology, IEA based on F2 (Hsa)
- f2.S (coagulation factor II, thrombin S homeolog): implicated via orthology, IEA based on F2 (Hsa)
- f3.L (coagulation factor III (thromboplastin, tissue factor) L homeolog): marker via orthology, IEA based on F3 (Hsa)
- f3.S (coagulation factor III (thromboplastin, tissue factor) S homeolog): marker via orthology, IEA based on F3 (Hsa)
- f5.L (coagulation factor V (proaccelerin, labile factor) L homeolog): implicated via orthology, IEA based on F5 (Hsa)
- glo1.L (glyoxalase 1 L homeolog): implicated via orthology, IEA based on GLO1 (Hsa)
- glo1.S (glyoxalase 1 S homeolog): implicated via orthology, IEA based on GLO1 (Hsa)
- gsn.L (gelsolin L homeolog): implicated via orthology, IEA based on GSN (Hsa)
- gsn.S (gelsolin S homeolog): implicated via orthology, IEA based on GSN (Hsa)
- mbl2.L (mannose binding lectin 2 L homeolog): implicated via orthology, IEA based on MBL2 (Hsa)
- mmp1.L (matrix metallopeptidase 1 L homeolog): implicated via orthology, IEA based on MMP1 (Hsa)
- mmp1.S (matrix metallopeptidase 1 S homeolog): implicated via orthology, IEA based on MMP1 (Hsa)
- mmp14.L (matrix metallopeptidase 14 L homeolog): implicated via orthology, IEA based on MMP14 (Hsa)
- mmp14.S (matrix metallopeptidase 14 S homeolog): implicated via orthology, IEA based on MMP14 (Hsa)
- mmp2.S (matrix metallopeptidase 2 S homeolog): implicated via orthology, IEA based on MMP2 (Hsa)
- mmp9.2.L (matrix metallopeptidase 9 gene 2 L homeolog): marker via orthology, IEA based on MMP9 (Hsa)
- mmp9.2.S (matrix metallopeptidase 9 gene 2 S homeolog): marker via orthology, IEA based on MMP9 (Hsa)
- mmp9.S (matrix metallopeptidase 9 gene 1 S homeolog): marker via orthology, IEA based on MMP9 (Hsa)
- nos3.L (nitric oxide synthase 3 L homeolog): implicated via orthology, IEA based on NOS3 (Hsa)
- phactr1.L (phosphatase and actin regulator 1 L homeolog): implicated via orthology, IEA based on PHACTR1 (Hsa)
- phactr1.S (phosphatase and actin regulator 1 S homeolog): implicated via orthology, IEA based on PHACTR1 (Hsa)
- proc.L (protein C, inactivator of coagulation factors Va and VIIIa L homeolog): implicated via orthology, IEA based on PROC (Hsa)
- proc.S (protein C, inactivator of coagulation factors Va and VIIIa S homeolog): implicated via orthology, IEA based on PROC (Hsa)
- proz.L (protein Z, vitamin K-dependent plasma glycoprotein L homeolog): marker via orthology, IEA based on PROZ (Hsa)

Disease: vascular disease
A cardiovascular system disease that primarily affects the blood vessels which includes the arteries, veins and capillaries that carry blood to and from the heart.
Identifier: DOID:178
Synonyms: vascular diseases; vascular disorder; vascular tissue disease
Parent terms: is a cardiovascular system disease
Child terms with annotated genes: artery disease (1112); ischemic colitis (4); thrombosis (66); STING-associated vasculopathy with onset in infancy (1); hereditary arterial and articular multiple calcification syndrome (8); anterior ischemic optic neuropathy (12); varicocele (2); capillary disease (33); retinal vascular disease (184); hepatic vascular disease (31); ischemia (464); peripheral vascular disease (249); vascular hemostatic disease (204); cerebrovascular disease (426); vasculitis (146); vein disease (57); Embolism and Thrombosis (73); Aneurysm (123); Reperfusion Injury (17); Angiomatosis (19); Veno-Occlusive Disease (5); Vascular Tissue Neoplasms (141); Myocardial Ischemia (375); vascular skin disease (143)
